Organism: Drosophila melanogaster
Source: Gene Ontology annotations
Aspect: cellular component
Evidence codes: IPI physical interaction

Genes annotated directly (2):
- Nxt1 (NTF2-related export protein 1): part of, IPI PMID:31570835
- sbr (small bristles): part of, IPI PMID:31570835

GO term: nuclear RNA export factor complex
A protein complex that contains two proteins (know in several organisms, including Drosophila, as NXF1 and NXF2) and is required for the export of the majority of mRNAs from the nucleus to the cytoplasm; localized in the nucleoplasm and at both the nucleoplasmic and cytoplasmic faces of the nuclear pore complex; shuttles between the nucleus and the cytoplasm.
Identifier: GO:0042272
Synonyms: Mex67-Mtr2 complex; NXF1-NXT1 complex; TAP-p15 complex
Parent terms: is a nuclear protein-containing complex
